Organism: Homo sapiens
Source: ChEA3 tissue library, prostate
Content: genes co-expressed with the factor in samples of this tissue

Co-expressed genes (300):
C3orf38, BBS12, SETD9, INTS12, TRMT10A, MRPL35, HELQ, MIER3, ZBTB49, PRIMPOL, TMEM128, THUMPD3, RIOK2, MRPL36, RPS3A, CFAP99, DNAJC19, TRIM23, RAD17, COPS4, CCDC121, ATPSCKMT, CCDC110, TRMT61B, RPS3AP5,
EAF1, BBS7, SMIM20, MYNN, SLC30A5, MRPS18C, TXNRD3, CDKN2AIP, LYPLAL1, NDUFAF4, IFT70B, FTCDNL1, C21orf91, TEC, RCHY1, TMA7, C3orf80, RIOX2, RAB28, ZKSCAN4, CFAP184, LRRC37A15P, SHLD3, ADH1C, GUSBP4,
ARFIP1, HPF1, RP11-80H18.3, RP11-894J14.5, THAP1, RP11-177C12.1, GATB, MBLAC1, ELP3, KBTBD8, CNOT10, MRPS22, ZNF622, GDF9, ANKRD18DP, ZNF300P1, MRPS9, PAIP2, ERCC8, MMAA, POC5, LAP3, CAMLG, TIGD2, RMP64,
UBA3, TBCE, RPL9P8, NDUFS4, AIMP1, AK6, CH17-13I23.3, RBM34, ZNF420, MFAP3L, COX17, ACTR8, RP11-453E17.3, OSGEPL1, KGD4, MRPL46, OSBPL11, CACNA2D3, KRT18P34, SNX4, DCUN1D1, OCIAD1, IFT70A, RPL24, MRPL1,
NDUFV2P1, TRAPPC13, NSUN3, RP11-195F19.5, RNF2, RP11-573D15.1, KIF9, ZNF658, UQCC5, BNIP1, RPS3AP6, RP11-611O2.3, CHCHD6, CCDC192, ROPN1L, METTL18, ANAPC10, PLRG1, RP11-723O4.6, MRPL44, TIGD4, FAM114A2, RP11-262H14.11, SPRTN, NMNAT3,
DPY30, ABCA11P, PITX2, KRT8P46, NOAZFP, ZBED8, SDE2, SMAD1, MRPL33, GNPDA2, ZNF57, FBXO8, IK, MAIP1, CIDEC, TRMT10C, ZNF569, AGGF1, DBR1, NSL1, TFB2M, ALG10, ERICH6, NAF1, RPL23AP1,
NDUFB5, RP11-27I1.4, RPL37A, PPP1R2, PDHB, C5orf34, HADH, TBCA, CYTL1, ZCCHC10, NKIRAS1, TSTD3P, GCA, TIGD6, DHX29, HLA-DRB6, KRT8P12, BLOC1S4, TRMT1L, MRPL53, NCBP2AS2, ENOPH1, YAE1, DYNC1LI1, COA6,
ETFDH, RPS7P1, GRSF1, NUP54, SAP30, WDR5B, RNF32, RPS21P4, RPL23AP32, FAM53A, NPHP3-ACAD11, ANKRD31, RP11-111F5.5, UMPS, XRCC4, COPS9, OXSM, SNX2, C5orf15, RPIA, HSPA14, RABL3, MGST2, KLKB1, RPS23,
SNAPC5, DCPH1, ABHD10, PRSS50, ASTE1, CCDC126, PELO, WDR53, SLC25A20, ACMSD, AC021106.1, LNP1, NDUFB3, NT5C1B, PARL, ARV1, NUDT12, ASCL5, RP11-723O4.3, RP11-496H1.1, LSM3, STBD1, KLHL8, RP11-434D12.1, TTI2,
NDUFV2, TDH, RPL23AP53, RFESD, PRMT9, OSTN, BTF3, SNRPE, SMIM15, ANKRA2, RETREG1, COQ2, SMIM26, CHSY3, MOCS2, OBI1, ZNF879, ZNF184, MRFAP1L1, DPH3, MMADHC, RPL26L1, C4orf33, IRX2-DT, DDX1,
RP11-6L6.2, PDCL3, SHOX2, DCTN6, LEFTY2, PGM2, NAT8B, ZSCAN16, MED7, NBEAP3, MCEE, MTLN, MRPL47, GRIP2, WDR70, RRH, TTC33, RP11-848G14.2, SERF1B, MISO1, RP11-478C6.2, SRA1, KLHDC9, CATSPER3, FBXO28,
CRHBP, NDUFC1, CMC1, NOL10, CNST, FXR1, RP11-397E7.4, AC090958.5, AC009060.2, GTF2H2C_2, EIF4E2, NCBP2, RELL1, SCAMP1, SEPSECS, CWC15, MFAP3, ZSCAN21, TAPT1, RAB33B, C4orf50, SMN2, GHRL, COPS2, TIMMDC1

Transcription factor: THAP9 (THAP domain containing 9)
